1-acylglycerophosphoethanolamine O-acyltransferase activity
Xenopus tropicalis, Gene Ontology annotations

Catalysis of the reaction: a 1-acyl-sn-glycero-3-phosphoethanolamine + an acyl-CoA = a 1,2-diacyl-sn-glycero-3-phosphoethanolamine + CoA.

Identifier: GO:0106262
Parent terms: is a acyltransferase activity, transferring groups other than amino-acyl groups
Aspect: molecular function
Evidence codes: IEA electronic annotation

Genes annotated directly (1):
- lpcat4 (lysophosphatidylcholine acyltransferase 4): enables, IEA
